Disease: uveal coloboma-cleft lip and palate-intellectual disability
Species: Rattus norvegicus
Database: Rat Genome Database disease ontology annotations
Description: A syndrome characterized by uveal coloboma and variable degrees of orofacial clefting, intellectual disability, and hearing impairment that has material basis in heterozygous mutation in YAP1 on 11q22.1.
Identifier: DOID:0111249
Synonyms: COB1; coloboma, cleft lip/palate and mental retardation syndrome; coloboma-microphthalmos syndrome; coloboma-microphthalmos syndrome associated with sensorineural hearing loss, hematuria, and cleft lip/palate; ocular coloboma with or without hearing impairment, cleft lip/palate, and/or impaired intellectual development; ocular coloboma with or without hearing impairment, cleft lip/palate, and/or mental retardation
Parent terms: is a autosomal dominant disease; is a sensorineural hearing loss; is a intellectual disability; is a coloboma; is a syndrome; is a cleft palate; is a Hearing Loss; is a cleft lip
Evidence codes: ISO sequence orthology

Genes annotated directly (1):
- Yap1 (Yes1 associated transcriptional regulator): ISO from OMIM; ISO from ClinVar PMID:25741868
